ZNF14 (zinc finger protein 14)
Homo sapiens, ChEA3 tissue library, heart

Content: genes co-expressed with the factor in samples of this tissue

Co-expressed genes (300):
MORC3, ZNF615, ZNF184, THAP9, PIBF1, ZNF790, MIER3, ZNF75D, ZNF487, ZNF614, HLTF, ZNF12, ZNF420, CRNKL1, EFCAB13, ZNF627, SMAD5, ZBTB1, ZNF28, ACVR2A, AASDH, RP11-705C15.2, TRIM23, KRABD5, ZNF354C,
CUL5, SWT1, ZNF709, ZNF776, ZNF836, LTN1, KIAA1143, TBC1D32, PDIK1L, ZNF543, POLR2B, ZFP37, PRMT9, ZNF304, EDRF1, ZNF572, ZFP82, ZNF77, ZNF570, PHOSPHO2, STAG1, ZNF17, ATF2, CHM, ZNF551,
ZNF33A, ZNF480, TTC21B, ZNF595, LMBR1, DOP1A, RLF, ZNF721, DCLRE1A, ZNF644, FAM135A, SPATA7, MFAP3, ZNF594, ZFX, ZNF44, THUMPD1, ERI2, PALS1, SUZ12, MYNN, ZNF329, ZNF254, ZSCAN12, ZNF454,
ZNF230, CSRNP3, MLH3, ZBTB41, ETAA1, APPBP2, YOD1, MAPK8, EFCAB7, ZNF426, ZNF429, ZNF563, ZNF107, RBAK, TBC1D31, TBC1D19, MINDY3, ZNF510, SP4, GPATCH2, ZMYM4, ZBTB6, KLF12, SEPSECS, MIA2,
BTBD8, ZNF33B, RELCH, MKLN1, PNRC2, ZNF658, ZNF180, ARMCX5, VPS54, ZNF501, ZNF443, ERCC6L2, PUS7L, CEP192, ESCO1, ATP11B, ZNF268, ZNF518B, NRIP1, LRRC40, KRIT1, AGGF1, ZNF565, ELMOD2, ELF2,
ITCH, ZNF823, USP1, MANEA, DPY19L1P2, SYDE2, GPRASP3, CCDC171, PLAG1, ZFP14, IFT88, SPTY2D1, ZNF181, NUP35, LCORL, ZNF599, NEK1, ANGEL2, VIRMA, APC, AP5M1, ZNF132, ZNF141, GPATCH2L, IBTK,
CMTR2, ZNF678, DPY19L4, PDS5B, NSUN3, UHRF2, ZNF887P, ZFAND1, DENND4C, C11orf65, PKN2, CCNT2, USP6NL, ZNF432, ARFGEF1, NHLRC3, ZFYVE16, FBXO34, ZBED8L, TOP2B, BARD1, SCAF11, LRP6, SRBD1, ARB2A,
HYLS1, CRPPA, ZNF829, PIK3CA, ZNF736, ZNF250, ZNF248, THAP12, ZDHHC17, ZNF197, ZNF433, CDC40, NBN, ZNF548, FEM1B, CREB1, GPBP1, CCDC88A, ZNF625, CNTLN, SACK1B, SF3B1, ZNF98, ZNF546, ZFP1,
GABPB1, MAP3K2, ZNF780A, ZMYM1, PAPOLG, RLIG1, ERCC8, ZNF573, CEPT1, TOPORS, WRN, TMEM33, LZIC, OSBPL8, IKZF2, SNX13, ZNF549, ZMYM5, PTAR1, ZNF470, TRAPPC8, PIK3C3, CCDC7, RAB11FIP2, TRNT1,
ZNF260, ZNF138, ZNF791, RADX, ZNF140, SLC38A9, RAB33B, WDR5B, ZNF224, TASOR, WDR35, CFAP418, MCPH1, ZBTB44, ARMC8, SIKE1, FBXL2, GAS2, BBS10, ATG4C, GORAB, ATAD2B, ZNF79, BIRC6, RICTOR,
ZNF805, KMT5B, DESI2, ZNF37A, MTMR8, NBAS, ZBTB33, ZNF684, CTD-2245F17.3, ZNF845, ZBTB10, ING3, QTMAN, PEX1, BCLAF1, SAMTOR, ZNF527, TBC1D23, ARHGAP12, ZNF256, SPRTN, INTS2, ZSCAN26, TGDS, ZNF654,
ZNF606, FASTKD3, ZNF788P, SETX, SRFBP1, LIN54, ZBTB35, METTL6, POLK, ZFP62, CAPN7, ZNF333, ZNF763, ZNF879, FAM111B, GTF2B, CEP57, DCAF17, BTBD10, BET1, ASXL2, CEP70, MIB1, LSM11, CEP162
